microRNA set: GGUGCGG
Species: Homo sapiens
Database: miEAA, miRBase Seed family mature

microRNAs (2):
hsa-miR-675-5p, hsa-miR-4466
